Organism: Pseudomonas aeruginosa PAO1
Source: Gene Ontology annotations
Aspect: molecular function
Evidence codes: IDA direct assay

Genes annotated directly (2):
- atuC: enables, IDA PMID:18469096
- atuF: enables, IDA PMID:18469096

GO term: geranoyl-CoA carboxylase activity
Catalysis of the reaction: ATP + bicarbonate + geranoyl-CoA = 3-(4-methylpent-3-en-1-yl)pent-2-enedioyl-CoA + ADP + 2 H+ + phosphate.
Identifier: GO:0047925
Parent terms: is a CoA carboxylase activity
